GO term: ATPase activator activity
Species: Caenorhabditis elegans
Database: Gene Ontology annotations
Description: Binds to and increases the activity of an ATP hydrolysis activity.
Identifier: GO:0001671
Synonyms: ATPase stimulator activity
Parent terms: is a molecular function activator activity
Aspect: molecular function
Evidence codes: IBA biological aspect of ancestor; IDA direct assay; IEA electronic annotation; IGI genetic interaction

Genes annotated directly (6):
- ahsa-1 (Activator of Hsp90 ATPase AHSA1-like N-terminal domain-containing protein): enables, IEA; IBA
- bag-1 (BAG family molecular chaperone regulator 1): enables, IDA (has input hsp-1) PMID:25053410
- dnj-12 (DNaJ domain (prokaryotic heat shock protein)): enables, IGI with unc-23 (has input hsp-1) PMID:25053410; IBA
- dnj-13 (DnaJ homolog subfamily B member 13): enables, IGI with unc-23 (has input hsp-1) PMID:25053410
- mei-2 (Meiotic spindle formation protein 2): enables, IDA (has input mei-1) PMID:10809666; IDA (has input mei-1) PMID:41258800
- unc-23 (BAG domain-containing protein): enables, IGI with dnj-12 (has input hsp-1) PMID:25053410; IGI with dnj-13 (has input hsp-1) PMID:25053410

Genes annotated directly: enables, IEA (4):
gtf-2H4, dnj-15, gei-18, T09B4.2

Genes annotated directly: enables, IBA (5):
dnj-19 dnj-21 nkb-1 nkb-2 nkb-3
